Congenital Camptodactyly
Homo sapiens, Enrichr library GeDiPNet 2023

Set type: genes associated with a disease
Resource: http://gedipnet.bicnirrh.res.in/

Genes (112):
- ABL1 (ABL proto-oncogene 1, non-receptor tyrosine kinase)
- ALG8 (ALG8 alpha-1,3-glucosyltransferase)
- ALX3 (ALX homeobox 3)
- AMER1 (APC membrane recruitment protein 1)
- ANOS1 (anosmin 1)
- ASXL1 (ASXL transcriptional regulator 1)
- ATAD1 (ATPase family AAA domain containing 1)
- ATP6V1A (ATPase H+ transporting V1 subunit A)
- BCOR (BCL6 corepressor)
- BHLHA9 (basic helix-loop-helix family member a9)
- BLTP1 (bridge-like lipid transfer protein family member 1)
- BRPF1 (bromodomain and PHD finger containing 1)
- CCBE1 (collagen and calcium binding EGF domains 1)
- CCDC22 (CCC complex scaffolding subunit CCDC22)
- CDC42 (cell division cycle 42)
- CDH3 (cadherin 3)
- CDK13 (cyclin dependent kinase 13)
- CHD7 (chromodomain helicase DNA binding protein 7)
- CHN1 (chimerin 1)
- CNTN1 (contactin 1)
- COG1 (component of oligomeric golgi complex 1)
- COL11A1 (collagen type XI alpha 1 chain)
- COL25A1 (collagen type XXV alpha 1 chain)
- COL3A1 (collagen type III alpha 1 chain)
- CRLF1 (cytokine receptor like factor 1)
- DCHS1 (dachsous cadherin-related 1)
- DPM1 (dolichyl-phosphate mannosyltransferase subunit 1, catalytic)
- DSE (dermatan sulfate epimerase)
- DUSP6 (dual specificity phosphatase 6)
- DYM (dymeclin)
- ECEL1 (endothelin converting enzyme like 1)
- EED (embryonic ectoderm development)
- ERCC6 (ERCC excision repair 6, chromatin remodeling factor)
- EZH2 (enhancer of zeste 2 polycomb repressive complex 2 subunit)
- FAT4 (FAT atypical cadherin 4)
- FGF17 (fibroblast growth factor 17)
- FGF8 (fibroblast growth factor 8)
- FGFR1 (fibroblast growth factor receptor 1)
- FGFR2 (fibroblast growth factor receptor 2)
- FLVCR1 (FLVCR choline and heme transporter 1)
- GNRH1 (gonadotropin releasing hormone 1)
- GNRHR (gonadotropin releasing hormone receptor)
- GORAB (golgin, RAB6 interacting)
- H1-4 (H1.4 linker histone, cluster member)
- HOXD13 (homeobox D13)
- HS6ST1 (heparan sulfate 6-O-sulfotransferase 1)
- HUWE1 (HECT, UBA and WWE domain containing E3 ubiquitin protein ligase 1)
- ITCH (itchy E3 ubiquitin protein ligase)
- KIF15 (kinesin family member 15)
- KISS1 (KiSS-1 metastasis suppressor)
- KISS1R (KISS1 receptor)
- KLHL7 (kelch like family member 7)
- LGI4 (leucine rich repeat LGI family member 4)
- MAFB (MAF bZIP transcription factor B)
- MAGEL2 (MAGE family member L2)
- MAP3K7 (mitogen-activated protein kinase kinase kinase 7)
- MED12 (mediator complex subunit 12)
- MEGF8 (multiple EGF like domains 8)
- MYBPC1 (myosin binding protein C1)
- MYH3 (myosin heavy chain 3)
- MYO9A (myosin IXA)
- NAA10 (N-alpha-acetyltransferase 10, NatA catalytic subunit)
- NALCN (sodium leak channel, non-selective)
- NEK9 (NIMA related kinase 9)
- NSMF (NMDA receptor synaptonuclear signaling and neuronal migration factor)
- NUP88 (nucleoporin 88)
- NXN (nucleoredoxin)
- ORC1 (origin recognition complex subunit 1)
- ORC4 (origin recognition complex subunit 4)
- OSGEP (O-sialoglycoprotein endopeptidase)
- PCGF2 (polycomb group ring finger 2)
- PEX2 (peroxisomal biogenesis factor 2)
- PEX5 (peroxisomal biogenesis factor 5)
- PHGDH (phosphoglycerate dehydrogenase)
- PIEZO2 (piezo type mechanosensitive ion channel component 2)
- PIGL (phosphatidylinositol glycan anchor biosynthesis class L)
- PLOD2 (procollagen-lysine,2-oxoglutarate 5-dioxygenase 2)
- POR (cytochrome p450 oxidoreductase)
- PQBP1 (polyglutamine binding protein 1)
- PRDM5 (PR/SET domain 5)
- PROK2 (prokineticin 2)
- PROKR2 (prokineticin receptor 2)
- RAB23 (RAB23, member RAS oncogene family)
- ROR2 (ROR family WNT receptor 2)
- RPL10 (ribosomal protein L10)
- SATB2 (SATB homeobox 2)
- SETBP1 (SET binding protein 1)
- SKI (SKI proto-oncogene)
- SLC26A2 (solute carrier family 26 member 2)
- SLC29A3 (solute carrier family 29 member 3)
- SMAD4 (SMAD family member 4)
- SMS (spermine synthase)
- SNX14 (sorting nexin 14)
- SPART (spartin)
- SPRY4 (sprouty RTK signaling antagonist 4)
- STAC3 (SH3 and cysteine rich domain 3)
- TAC3 (tachykinin precursor 3)
- TACR3 (tachykinin receptor 3)
- TBX15 (T-box transcription factor 15)
- TBX2 (T-box transcription factor 2)
- TCTN3 (tectonic family member 3)
- TGDS (TDP-glucose 4,6-dehydratase)
- TGFBR1 (transforming growth factor beta receptor 1)
- TGFBR2 (transforming growth factor beta receptor 2)
- TNNT3 (troponin T3, fast skeletal type)
- TP63 (tumor protein p63)
- TPM2 (tropomyosin 2)
- WDR11 (WD repeat domain 11)
- WDR73 (WD repeat domain 73)
- WIPI2 (WD repeat domain, phosphoinositide interacting 2)
- ZC4H2 (zinc finger C4H2-type containing)
- ZNF469 (zinc finger protein 469)
